Organism: Schizosaccharomyces pombe
Source: Gene Ontology annotations
Aspect: biological process
Evidence codes: IEA electronic annotation

Genes annotated directly (1):
- yea4 (NST UDP-N-acetylglucosamine transporter): involved in, IEA

GO term: UDP-xylose transmembrane transport
The directed movement of UDP-xylose into, out of or within a cell, or between cells, by means of some agent such as a transporter or pore. UDP-xylose is a substance composed of xylose in glycosidic linkage with uridine diphosphate.
Identifier: GO:0015790
Parent terms: is a pyrimidine nucleotide-sugar transmembrane transport
